Organism: Homo sapiens
Source: DisGeNET, all sources
Class: Disease or Syndrome

Score 0.3 or more (3):
- GARS1 (glycyl-tRNA synthetase 1)
- BSCL2 (BSCL2 lipid droplet biogenesis associated, seipin)
- REEP1 (receptor accessory protein 1)

Score 0.1 to 0.3 (2):
PNPO HNRNPUL2-BSCL2

Score below 0.1, mostly text-mined (7):
- GART (phosphoribosylglycinamide formyltransferase, phosphoribosylglycinamide synthetase, phosphoribosylaminoimidazole synthetase)
- AIFM1 (apoptosis inducing factor mitochondria associated 1)
- BCL2A1 (BCL2 related protein A1)
- HSPB1 (heat shock protein family B (small) member 1)
- MAD2L1BP (MAD2L1 binding protein)
- KIF1B (kinesin family member 1B)
- HSPB8 (heat shock protein family B (small) member 8)

Disease: NEURONOPATHY, DISTAL HEREDITARY MOTOR, TYPE V
UMLS: C1833308
